Organism: Rattus norvegicus
Source: Alliance of Genome Resources disease annotations
Evidence codes: IEA electronic annotation

Associated genes (1):
- Aifm1 (apoptosis inducing factor, mitochondria associated 1): implicated via orthology, IEA based on AIFM1 (Hsa)

Disease: Charcot-Marie-Tooth disease X-linked recessive 4
A Charcot-Marie-Tooth disease X-linked that has material basis in mutation in the AIFM1 gene on chromosome Xq26.
Identifier: DOID:0110212
Synonyms: axonal motor-sensory neuropathy with deafness and mental retardation; Charcot-Marie-Tooth disease with deafness and mental retardation; Charcot-Marie-Tooth disease X-linked recessive, type 4; CMT4X; CMTX4; Cowchock syndrome
Parent terms: is a Charcot-Marie-Tooth disease type X; is a X-linked recessive disease; is a sensorineural hearing loss; is a X-Linked Intellectual Developmental Disorders
